Organism: Homo sapiens
Source: Enrichr library DisGeNET
Set type: genes associated with a disease
Resource: https://www.disgenet.org

Genes (24):
- ARHGEF2 (Rho/Rac guanine nucleotide exchange factor 2)
- ARMC9 (armadillo repeat containing 9)
- C1QTNF5 (C1q and TNF related 5)
- CTNS (cystinosin, lysosomal cystine transporter)
- DYNLT3 (dynein light chain Tctex-type 3)
- DYSF (dysferlin)
- ERG (ETS transcription factor ERG)
- FADS1 (fatty acid desaturase 1)
- HESX1 (HESX homeobox 1)
- MAPRE3 (microtubule associated protein RP/EB family member 3)
- OAT (ornithine aminotransferase)
- OFD1 (OFD1 centriole and centriolar satellite protein)
- OTC (ornithine transcarbamylase)
- PLXNA2 (plexin A2)
- RASGRF1 (Ras protein specific guanine nucleotide releasing factor 1)
- RCC1 (regulator of chromosome condensation 1)
- RP2 (RP2 activator of ARL3 GTPase)
- RP24 (retinitis pigmentosa 24 (X-linked recessive))
- RPGR (retinitis pigmentosa GTPase regulator)
- RPGRIP1 (RPGR interacting protein 1)
- SLC2A4RG (SLC2A4 regulator)
- SOS1 (SOS Ras/Rac guanine nucleotide exchange factor 1)
- ST8SIA4 (ST8 alpha-N-acetyl-neuraminide alpha-2,8-sialyltransferase 4)
- TIMP1 (TIMP metallopeptidase inhibitor 1)

Gene list: X-linked retinitis pigmentosa
